Organism: Homo sapiens
Source: Rat Genome Database disease ontology annotations
Evidence codes: IAGP association of genotype and phenotype

Genes annotated directly (1):
- HBB (hemoglobin subunit beta): IAGP from OMIM; IAGP from ClinVar PMID:10846826; IAGP from ClinVar PMID:11186258; 12 more

Further genes annotated to more specific terms (48):
- NFE2L2 (NFE2 like bZIP transcription factor 2)
- MTHFR (methylenetetrahydrofolate reductase)
- CD36 (CD36 molecule (CD36 blood group))
- PGF (placental growth factor)
- ACKR1 (atypical chemokine receptor 1 (Duffy blood group))
- HMOX1 (heme oxygenase 1)
- F3 (coagulation factor III, tissue factor)
- APOB (apolipoprotein B)
- GSTM1 (glutathione S-transferase mu 1)
- HK1 (hexokinase 1)
- HMBS (hydroxymethylbilane synthase)
- GSTT1 (glutathione S-transferase theta 1)
- CTTN (cortactin)
- VCAM1 (vascular cell adhesion molecule 1)
- DHODH (dihydroorotate dehydrogenase (quinone))
- CD40LG (CD40 ligand)
- MBL2 (mannose binding lectin 2)
- CFB (complement factor B)
- PDE9A (phosphodiesterase 9A)
- CYP2C19 (cytochrome P450 family 2 subfamily C member 19)
- GSR (glutathione-disulfide reductase)
- MDM2 (MDM2 proto-oncogene)
- IL10 (interleukin 10)
- TNF (tumor necrosis factor)
- PECAM1 (platelet and endothelial cell adhesion molecule 1)
- NPPB (natriuretic peptide B)
- VEGFA (vascular endothelial growth factor A)
- IL5 (interleukin 5)
- SLC4A1 (solute carrier family 4 member 1 (Diego blood group))
- GPX1 (glutathione peroxidase 1)
- HP (haptoglobin)
- HBG2 (hemoglobin subunit gamma 2)
- BCL11A (BCL11 transcription factor A)
- HLA-DQB1 (major histocompatibility complex, class II, DQ beta 1)
- C3 (complement C3)
- TGFB1 (transforming growth factor beta 1)
- NOS3 (nitric oxide synthase 3)
- ALAD (aminolevulinate dehydratase)
- F2 (coagulation factor II, thrombin)
- SPTA1 (spectrin alpha, erythrocytic 1)
- UMPS (uridine monophosphate synthetase)
- SERPINF1 (serpin family F member 1)
- CAD (carbamoyl-phosphate synthetase 2, aspartate transcarbamylase, and dihydroorotase)
- PON1 (paraoxonase 1)
- HBE1 (hemoglobin subunit epsilon 1)
- HBA2 (hemoglobin subunit alpha 2)
- SELP (selectin P)
- GCH1 (GTP cyclohydrolase 1)

Disease: sickle cell disease
A blood protein disease that is characterized by chronic hemolytic anemia and intermittent vaso-occlusive events that result in tissue ischemia leading to acute and chronic pain as well as organ damage that can affect any organ system, resulting from the replacement of one of the beta-globin subunits in hemoglobin with atypical hemoglobin molecules called hemoglobin S which can distort red blood cells into a sickle or crescent shape. Sickle cell disease subtypes should include a detailed genotypic description for the hemoglobin molecules (e.g., Hb S/S, Hb S/C, Hb S/β0-thalassemia).
Identifier: DOID:0081445
Synonyms: HB SS DISEASE; sickle cell diseases; sickle cell disorder; sickle cell disorders
Parent terms: is a hemoglobinopathy; is a blood protein disease
Child terms with annotated genes: sickle cell anemia (49); Sickle Cell Trait (1)
